activation of GTPase activity
Homo sapiens, Harmonizome dataset GO Biological Process Annotations 2025

Link: http://amigo.geneontology.org/amigo/term/GO:0090630
Set type: biological process
Association: gene-biological process associations from curated gene annotations
Measurement: association by literature curation

Genes (32):
- PIP5K1A (phosphatidylinositol-4-phosphate 5-kinase type 1 alpha)
- ARHGAP42 (Rho GTPase activating protein 42)
- MTSS2 (MTSS I-BAR domain containing 2)
- SCRIB (scribble planar cell polarity protein)
- TSC1 (TSC complex subunit 1)
- RHOG (ras homolog family member G)
- SLC27A4 (solute carrier family 27 member 4)
- ARHGEF10 (Rho guanine nucleotide exchange factor 10)
- EPHA2 (EPH receptor A2)
- GPR65 (G protein-coupled receptor 65)
- RASGRF1 (Ras protein specific guanine nucleotide releasing factor 1)
- TBC1D7 (TBC1 domain family member 7)
- RALGAPA1 (Ral GTPase activating protein catalytic subunit alpha 1)
- ECT2 (epithelial cell transforming 2)
- CCDC125 (coiled-coil domain containing 125)
- BCR (BCR activator of RhoGEF and GTPase)
- SYDE2 (synapse defective Rho GTPase homolog 2)
- SYDE1 (synapse defective Rho GTPase activating protein 1)
- ABR (ABR activator of RhoGEF and GTPase)
- SLC25A23 (solute carrier family 25 member 23)
- RALGAPB (Ral GTPase activating protein non-catalytic subunit beta)
- SIPA1L1 (signal induced proliferation associated 1 like 1)
- TAX1BP3 (Tax1 binding protein 3)
- ARHGEF16 (Rho guanine nucleotide exchange factor 16)
- RALGAPA2 (Ral GTPase activating protein catalytic subunit alpha 2)
- RASGRP1 (RAS guanyl releasing protein 1)
- TIAM1 (TIAM Rac1 associated GEF 1)
- RANGAP1 (Ran GTPase activating protein 1)
- CORO1C (coronin 1C)
- EPHA1 (EPH receptor A1)
- CXCL13 (C-X-C motif chemokine ligand 13)
- FOXJ1 (forkhead box J1)
